# Mast cell, Nasopharynx, Nasopharyngeal Cancer

Organism: Homo sapiens
Source: CellMarker 2.0
Tissue: Nasopharynx
Condition: Nasopharyngeal Cancer

Marker genes (1):
- TPSAB1 (tryptase alpha/beta 1): experiment (PMID 35096485)

Cell Ontology: CL:0000097
Papers: Dissecting the heterogeneity of the microenvironment in primary and recurrent nasopharyngeal carcinomas using single-cell RNA sequencing. Oncoimmunology 2022 (PMID 35096485)
